# 17q11 microdeletion syndrome

Organism: Homo sapiens
Source: Orphanet rare diseases and associated genes

17q11 microdeletion syndrome is a rare severe form of neurofibromatosis type 1 (NF1) characterized by mild facial dysmorphism, developmental delay, intellectual disability, increased risk of malignancies, and a large number of neurofibromas.

Associated genes (1):
- NF1 (neurofibromin 1): role in the phenotype

Identifier: ORPHA:97685
Parent terms: is a Neurofibromatosis type 1; is a Partial deletion of the long arm of chromosome 17 syndrome
